# AREB6

Organism: Homo sapiens
Source: Harmonizome dataset MotifMap Predicted Transcription Factor Targets
Set type: transcription factor
Association: target gene-transcription factor associations predicted using known transcription factor binding site motifs
Measurement: association by computational motif search

zinc finger E-box binding homeobox 1. This gene encodes a zinc finger transcription factor. The encoded protein likely plays a role in transcriptional repression of interleukin 2. Mutations in this gene have been associated with posterior polymorphous corneal dystrophy-3 and late-onset Fuchs endothelial corneal dystrophy. Alternatively spliced transcript variants encoding different isoforms have been described.[provided by RefSeq, Mar 2010] (NCBI Entrez Gene Database, 6935)

Genes (431):
ZNF250, MBOAT7, CMIP, ZNF335, EPB41, NAV3, OVOL1, PARD6B, SNORA15, QRICH1, EFNA3, PLEKHM1, CHRM1, RHOQ, PAPPA, CRACD, DAAM1, RHBDF2, VWF, AMER3, EIF6, FGF18, SEPTIN4, SPATA13, KMT2B,
TAFA1, DDB1, TRIM8, DNAJC4, PTPRG, DPF1, CAPG, TRA, CLTC, RCCD1, IKZF3, GALNT10, GHDC, MGC39545, NIN, TGFBR2, SPINT2, CEL, SNPH, IRF2BP1, GLIPR1, SLC25A11, HSPD1, CTCFL, POLA2,
MEN1, USP53, TMEM63B, CLEC3A, PDIA5, CERCAM, TMC2, SYMPK, ENHO, SDCBP2, IFT122, EIF4A3, SHC1, CAMK2G, NOTCH4, GATAD2A, YIF1A, IPO13, MTR, DYNLT4, SLC12A9, TEX56P, MIR5090, BMPR1B, TXNDC9,
SOX2-OT, RGS6, TP53BP1, REST, EIF4E3, CYB5R2, PRR15, ARHGEF38, ZFAT-AS1, MYL12A, LENG9, ZNF503-AS2, CTNNA1, WDR74, CTNNA2, PFDN2, LLGL2, SOX2, SRRM1, CRB3, MIR3936HG, MIR4721, SEL1L, TEP1, LGALS9B,
USP36, SUN1, CELF3, GTSE1, SF3B2, SDHD, NRN1L, ZNF655, SLC6A9, PFAS, SMC6, AMHR2, PHOSPHO1, VSNL1, BCL7B, SRCAP, COL15A1, RECQL4, KLC2, SIT1, SLC43A2, TM7SF2, HIPK1, MFSD2B, WDR54,
PRRG2, AUTS2, LGALS12, OBSL1, ADAMTS4, SLC22A10, VPS16, KLC4, SHISA8, GABRA6, CD79A, TNFRSF1A, IZUMO1R, SCAMP2, SLC44A4, MAP2K3, NUDT17, PUF60, THADA, MYO15B, PZP2P, ZIC1, TSPAN12, CDCA3, SPAG5,
YEATS2, DHX16, PSD, RCE1, TTYH3, TNS2, LAMA3, ID4, COPS5, ABCD4, TRIB1, GRPR, SDR39U1, ERGIC3, RPL29, EHMT2, RARRES1, MXD4, MIR761, ELOVL1, OPLAH, SYNE1, ALG3, FBRS, LARP1,
WWC2, ZC3H10, TRHDE, PARP6, TCERG1, KLHL12, EIF3L, PSMB4, GFAP, MVK, FLJ44635, USP35, LTBP4, ZP3, MLLT6, HNF4A, YIPF6, ACKR5, CLPTM1, RHOV, SPMIP9, LARP4, ERP29, ATP2B3, ETV3,
ADK, CIAO3, PITPNA-AS1, REPIN1, PAFAH1B2, APOA4, ADGRG6, CTSK, MUC5B, COQ8B, XAB2, FSTL3, POU2F3, ZBED5-AS1, SMG7, KAT2A, HOXA11-AS, HSP90B1, TIMM10B, CORO6, RASAL1, PEX14, CLN3, MIR4743, MIR375,
MIR338, UBXN4, SPG11, RHBDF1, SNORA21, SPOP, TTBK1, TMEM131L, TMEM125, ACTA1, RASIP1, AMZ1, PDLIM7, HS3ST4, LMO7, SAMD4A, RARA, DSG1, MYLK, RHCG, CDK14, ATP11B, CENATAC, PTPRR, C6orf136,
DLX5, SERPINB3, TNFSF13, MAN2B1, ATMIN, AARSD1, MRPL43, ABCB6, AP1G1, EDC4, AGER, ZIC3, VPREB1, ZBTB20-AS1, PHF1, MIR3193, SPAG11B, MIR4728, MS4A1, LINC00469, FMO6P, CRHR1, CBX6, HR, LSR,
ARHGAP26, COL8A1, IARS1, TSKU, GTF2I, GJB5, MROH2B, HIC1, S100PBP, MT-TA, HTR3D, ZBTB17, MST1R, GALK1, MVD, PTPRJ, TAF1C, DLG3, SPHK2, LAX1, ZNF219, AMIGO3, CD276, CACNA1D, RUSF1,
NFRKB, SMARCD2, SMIM14, LOC643711, EI24, TSC2, UBTD1, ETV4, PLK4, SLC13A3, VARS2, GRAMD2A, WDR90, FMNL1, NHSL3, PRR3, SH3GL2, RABEP2, SLC22A23, CCDC102B, C17orf100, PKNOX2, DNAJC13, CPEB3, FMO5,
WNT11, TMCC2, RBP1, GRB7, KRT18, ARSG, TMEM239, FER1L4, PPARD, HLA-DOA, ACTN1, TPM1, OSR1, SASH3, TEX11, CPNE3, OPN4, ECT2L, MEF2A, RTKN, SUSD3, TUBGCP6, TPRN, ERGIC1, RAB2A,
HNRNPH3, FUT9, ACADVL, CKB, NUDT22, CD2AP, CNOT9, CA5B, MPZ, AGAP3, QSER1, WNK1, CTNND1, TMEM38A, TMEM141, AFAP1L2, PTPRF, CLCNKA, GPD1, SLC26A4, TNRC6A, PLXNB3, SPOCK2, RIMS2, MIR4498,
FUT2BP, FLII, PIP5K1B, ZMIZ1, NRK, TFEB, NUMA1, SPTBN1, SLC22A9, QRICH2, VSX2, CLCN1, PTPN1, OLFML1, GJD2, NOTCH2, P3H1, LOC728730, NOS3, CARNS1, CASKIN1, RGS19, NACAD, ANTKMT, CPSF1,
PMPCA, MIR1224, MIR10A, NAMA, ANK3, TZMP1, ZC3H7B, CRELD1, SLC38A3, ZNF644, PHACTR3, LUC7L2, ARHGEF10L, THBS1, MIEN1, USHBP1, SLC38A7, FSAF1, PLA2G4F, SIRT4, NDRG2, NRP1, GALR3, SLC26A10P, UBAP2,
CYP27B1, ZNF48, KHDC4, NOP2, LTBP1, IL17C
